# PMC3103528 F5

Organism: Homo sapiens
Source: Enrichr library PFOCR Pathways 2023
Set type: genes read from a pathway figure of a published paper
Resource: https://pfocr.wikipathways.org/

Genes (9):
- BMP3 (bone morphogenetic protein 3)
- BMPR2 (bone morphogenetic protein receptor type 2)
- DAXX (death domain associated protein)
- IFNG (interferon gamma)
- NODAL (nodal growth differentiation factor)
- SMAD4 (SMAD family member 4)
- SP1 (Sp1 transcription factor)
- THBS1 (thrombospondin 1)
- TNF (tumor necrosis factor)

Study: PMC3103528
